Organism: Homo sapiens
Source: ChEA3 tissue library, other lower GI
Content: genes co-expressed with the factor in samples of this tissue

Co-expressed genes (300):
COX5BP8, GAGE12H, GTF2IP8, KRTAP20-4, RP11-393K19.1, RP11-555K2.2, RP3-406C18.2, TP53TG3GP, RP11-420H19.2, CTD-2533G20.1, TRIM51G, OR7H1P, VN1R71P, RP1-154J13.2, RP11-265D20.1, RP11-453D21.1, RP11-373N24.2, RPL12P45, OR7E33P, RP11-587P21.1, RP5-892F13.2, RP11-268G12.2, RP11-351E7.2, AL022344.2, ZYG11AP1,
NXNP1, TUBB3P2, MRPS18CP4, RP11-432M8.16, OR5AC4P, AL355480.2, SPMIP9, OR2AS1P, NCOR1P3, RP11-69L16.3, RP4-775C13.2, PGAM1P1, RP11-10E6.1, CTD-2535P7.2, PRAMEF4, RP11-1079J22.1, RP11-1324A7.2, RP11-476J6.1, RP11-167P23.4, RP11-702C7.2, RP11-286B5.1, RP11-554D14.5, RP11-12D5.3, RP11-9G10.1, RP11-419C19.1,
HIGD1AP15, AKAP8P1, NDUFB4P9, RP5-1106H14.1, RP11-547M24.1, RP11-548K12.7, RP4-663N10.2, MBD3L4, OR2AF1P, AHCYP4, OR11N1P, NKX2-4, RP11-548K12.10, AC000362.1, CTD-2335O3.2, TRBV12-1, CTD-2151A2.2, RP6-43L17.2, OR2T34, SCGB1C2, HMGN3P1, SLC25A15P4, RP11-301G21.1, AC006262.11, KRTAP12-1,
RP1-154J13.3, RP11-536C10.26, PTGER4P3, KRTAP19-7, PRPF19P1, RARRES2P8, RP11-478L17.1, SSU72L1, RP11-25D10.2, RP13-177J6.3, AC130464.1, CTC-360J11.7, CYP2C56P, PAGE3, RP11-227H4.1, RP11-321E2.13, KRT18P54, OR7E19P, MBD3L3, SSU72L4, CTC-394G3.2, OR4A17P, RP11-432M8.8, ARL2BPP5, AC073464.6,
VN1R28P, MLECP1, TRBV17, RP11-696F10.1, HMGA1P7, HMGN1P9, GRPEL2P1, SPINT5P, SNRPD2P2, OR14I1, ST13P14, SSU72L3, BCRP9, RP11-69L16.6, RP11-321E2.8, AP000705.6, OR2T2, RP4-775C13.3, OR5AW1P, PIGCP2, CARS1P2, SSU72L6, ZFP64P1, CTD-2311B13.10, HAUS6P2,
RP11-65E10.1, RP11-447G11.1, TRBV12-2, RP5-862P8.3, GNG5B, GYG1P2, RP11-432M8.9, RP11-1059L18.1, RP11-698E18.1, RP11-432L12.1, AC004006.2, MTND2P39, RP11-548B3.3, AC009517.2, RP11-366M4.19, SNRPBP1, RP11-554D14.3, KLF18, RP11-560I19.2, ABC12-47043100G14.2, ABC8-43014700C16.1, ABC9-43961700F1.1, ABHD17AP7, AC004074.4, AC004866.1,
AC004911.2, AC005042.1, AC005176.3, AC005626.3, AC006070.12, AC006133.3, AC006335.10, AC006335.6, AC006366.3, AC006499.9, AC006548.26, AC006989.2, AC007274.2, AC007274.5, AC007322.1, AC007322.3, AC007322.5, AC007322.7, AC007742.3, AC007967.3, AC008173.1, AC008622.1, AC008641.1, AC008746.9, AC008984.5,
AC009121.1, AC009161.1, LINC03052, AC009237.4, AC009237.6, AC009480.4, AC009491.1, AC009892.2, AC009945.4, AC009947.2, AC009947.5, AC009969.1, AC010086.5, AC010141.4, AC010141.6, AC010141.8, AC010154.2, AC010468.3, AC010518.2, AC010518.3, AC011233.2, AC011380.1, AC012078.2, AC012363.1, AC013403.13,
AC013442.1, AC015818.6, AC016734.1, AC017019.1, AC017080.1, AC018880.2, AC018892.8, AC018902.1, AC022210.1, AC023274.4, AC026449.1, AC027124.3, AC037482.2, AC053503.2, AC055866.1, AC063956.1, AC063956.2, AC069157.1, AC069499.1, AC073130.2, AC073143.1, AC073987.2, AC074033.1, AC078974.2, AC079150.2,
AC079907.1, AC083939.1, AC087499.8, AC087651.2, AC090955.5, AC091304.1, AC092578.1, AC097463.2, AC097499.2, AC098784.1, AC103563.3, AC103563.6, AC104581.1, AC105009.1, AC105443.2, AC106883.1, AC107399.1, AC109638.1, AC112719.1, AC114755.2, AC114814.2, AC126407.1, AC127391.3, AC133104.2, AC136352.1,
AC137675.1, AC139712.1, AC140725.8, ACTR3BP6, AE000659.41, AF196972.10, AF228730.5, AF254982.2, AF277315.19, AGPAT5P1, AKR1B1P4, AL031601.4, AL049872.1, AL050303.12, AL133475.1, AL135842.1, AL138751.1, AL158839.1, AL162151.3, AL162426.1, AL356135.1, AP000350.8, AP000351.4, AP000457.2, AP001342.1,
AP001888.1, AP006288.1, ARF4P3, ARL2BPP10, ART2BP, ATG4AP1, ATP6V0E1P4, B3GNTL1P2, B4GALNT2P1, BOD1P2, BPY2DP, BRK1P2, BTG4P1, BX682235.1, C2orf69P4, CA5AP1, CCDC166, CCDC34P1, CDRT15P2, CDY12P, CDY13P, CDY14P, CDY15P, CDY17P, CDY18P

Transcription factor: TGIF2LX (TGFB induced factor homeobox 2 like X-linked)
